Structure: bony labyrinth
Species: Mus musculus
Database: Alliance of Genome Resources curated wild-type expression
Identifier: EMAPA:36580
Parent terms: is a inner ear labyrinth; part of inner ear
Child terms with annotated genes: osseus cochlea (32); osseus labyrinth vestibule (1); osseus semicircular canal (45)
Aspect: anatomical structure

Genes expressed here (5):
- Adamtsl5 (ADAMTS-like 5): (TS24, immunohistochemistry) PMID:23010571
- Pou3f4 (POU domain, class 3, transcription factor 4): (TS24, immunohistochemistry) PMID:9667433; (TS22, immunohistochemistry) PMID:9667433
- Cnmd (chondromodulin): (TS21, RNA in situ) PMID:10213081
- Tubb3 (tubulin, beta 3 class III): (TS26, immunohistochemistry) PMID:34395423; (TS26, immunohistochemistry) PMID:25451728; 3 more
- Adgra3 (adhesion G protein-coupled receptor A3): (TS26, knock-in reporter) PMID:34395423; (TS23, knock-in reporter) PMID:34395423

Further genes annotated to more specific terms (73):
- Acvr2a (activin receptor IIA)
- Acvr2b (activin receptor IIB)
- Aif1 (allograft inflammatory factor 1)
- Akr1c6 (aldo-keto reductase family 1, member C6)
- Aldh1a1 (aldehyde dehydrogenase family 1, subfamily A1)
- Aldh1a2 (aldehyde dehydrogenase family 1, subfamily A2)
- Aldh1a3 (aldehyde dehydrogenase family 1, subfamily A3)
- Alk (anaplastic lymphoma kinase)
- Ascl1 (achaete-scute family bHLH transcription factor 1)
- BC006965 (cDNA sequence BC006965)
- Bcl2l1 (BCL2-like 1)
- Bglap (bone gamma carboxyglutamate protein)
- Bmp2 (bone morphogenetic protein 2)
- Bmp4 (bone morphogenetic protein 4)
- Btd (biotinidase)
- Ca3 (carbonic anhydrase 3)
- Ca8 (carbonic anhydrase 8)
- Ccdc50 (coiled-coil domain containing 50)
- Cdkn1c (cyclin dependent kinase inhibitor 1C)
- Clrn1 (clarin 1)
- Cyp26a1 (cytochrome P450, family 26, subfamily a, polypeptide 1)
- Cyp26b1 (cytochrome P450, family 26, subfamily b, polypeptide 1)
- Dio2 (deiodinase, iodothyronine, type II)
- Dlx5 (distal-less homeobox 5)
- Dner (delta/notch-like EGF repeat containing)
- Egr1 (early growth response 1)
- Ephb2 (Eph receptor B2)
- Fbxo25 (F-box protein 25)
- Fgf1 (fibroblast growth factor 1)
- Fgf10 (fibroblast growth factor 10)
- Fgf16 (fibroblast growth factor 16)
- Fgf2 (fibroblast growth factor 2)
- Fgf3 (fibroblast growth factor 3)
- Fgf7 (fibroblast growth factor 7)
- Fgf8 (fibroblast growth factor 8)
- Fgfr1 (fibroblast growth factor receptor 1)
- Fgfr2 (fibroblast growth factor receptor 2)
- Fgfr3 (fibroblast growth factor receptor 3)
- Fgfr4 (fibroblast growth factor receptor 4)
- Gata2 (GATA binding protein 2)
- Gfi1 (growth factor independent 1 transcription repressor)
- Glmp (glycosylated lysosomal membrane protein)
- Hey1 (hairy/enhancer-of-split related with YRPW motif 1)
- Heyl (hairy/enhancer-of-split related with YRPW motif-like)
- Hmga2 (high mobility group AT-hook 2)
- Hmx2 (H6 homeobox 2)
- Hmx3 (H6 homeobox 3)
- Kcnq4 (potassium voltage-gated channel, subfamily Q, member 4)
- Krt18 (keratin 18)
- Lfng (LFNG O-fucosylpeptide 3-beta-N-acetylglucosaminyltransferase)
- Lhx3 (LIM homeobox protein 3)
- Lin28a (lin-28 homolog A)
- Lrig2 (leucine-rich repeats and immunoglobulin-like domains 2)
- Mir182 (microRNA 182)
- Mir183 (microRNA 183)
- Mir96 (microRNA 96)
- Myo6 (myosin VI)
- Neurod1 (neurogenic differentiation 1)
- Neurog1 (neurogenin 1)
- Nhlh1 (nescient helix loop helix 1)
- Ntn1 (netrin 1)
- Panx3 (pannexin 3)
- Pecam1 (platelet/endothelial cell adhesion molecule 1)
- Pgf (placental growth factor)
- Rubie (RNA upstream of Bmp4 expressed in inner ear)
- Slco1c1 (solute carrier organic anion transporter family, member 1c1)
- Sox10 (SRY (sex determining region Y)-box 10)
- Sox2 (SRY (sex determining region Y)-box 2)
- Tgfb2 (transforming growth factor, beta 2)
- Tmprss3 (transmembrane protease, serine 3)
- Vegfa (vascular endothelial growth factor A)
- Vsnl1 (visinin-like 1)
- Zbtb11 (zinc finger and BTB domain containing 11)
